Organism: Mus musculus (genes given as human orthologs)
Source: Harmonizome dataset Allen Brain Atlas Adult Mouse Brain Tissue Gene Expression Profiles
Set type: tissue
Association: gene-tissue associations by differential expression of gene across tissues
Measurement: gene expression by in situ hybridization

High expression (230):
PTGER2 TSHR ANKK1 RRAGA FEN1 PAQR5 PRDX2 PLCXD3 TTC23L SPSB2 TRIM7 PPARGC1A TONSL TFF3 CHIC2 S100A9 VIPR2 ASPSCR1 REG3A ARMCX6 PALS1 NPAS1 TRIM40 EHF SLC40A1
ITPKC LRRC69 CDC6 CAMP ASB1 MBD5 DBX1 KRT4 PMS1 TEDDM1 SPX WDR11 TMIGD1 EYA3 MRPS33 AP1M2 EFCAB11 STAU2 CCDC51 SPATA33 HEXD IL22RA1 CAND1 EEF1E1 SGO1
FKBP11 NYX AMTN RIDA SLC10A2 TMPRSS12 TET2 MMP23B SUN3 GTF3C6 RBPJ UTS2R SLC23A3 FYTTD1 RNF111 COPZ2 TEX35 PGGHG ARMC6 RNF220 BLOC1S6 CASP9 ANKRD17 TMEM65 PIGQ
DPM2 PDE6B EXD1 PAFAH1B3 GJB3 SPEM1 MITD1 PPEF1 TGFBR2 CRYGD NDOR1 STAT2 ZNF384 BBS5 CLEC5A VEGFD KDM2B SLC4A9 NAPSA HAO1 TTF2 RAB33B LLGL1 MAPK8IP1 HPF1
VAV2 MYOF ZDHHC12 MMP12 MTRFR NANOS3 DES CLDN22 RETSAT NPC1 CCDC158 FNDC8 EDN3 NOX3 ZNHIT1 OR4Q3 TAF4 FREY1 FANCM ZCRB1 FOXA1 GSDME SMYD5 IARS2 DOK7
FASTKD1 CLRN3 PLXNA1 EPB41L4A MTO1 SLC35G2 USP39 TRNT1 SEC24A COX18 EN1 ALDH1A1 STC2 CYSRT1 USPL1 MED30 IFNG RNF113A MTHFD1L GSTM1 MYL2 SPDEF CFAP95 LEO1 TICRR
CPEB2 DGCR2 KLHL18 ASB14 YARS1 TTC9C DNAJC27 PRR18 TMEM252 SLC6A2 FSIP2 C19orf81 E4F1 FRMD8 C1orf159 DOCK11 ADPRM MRPL18 SUSD1 KCNJ1 GUCY2C IDI1 MID1 MIX23 PPP2R2D
VN1R4 ATRAID IFIT2 ATAD3A THOC7 PNKP LIX1 WNT2 TRMO FDX1 TAS2R16 TOMM22 IGSF10 CLK3 PPP1R14A DTX3L WDR25 BATF NUBP1 ICE2 SLC6A3 PLIN3 TPH2 TMEM81 COASY
CERS3 RBM3 GPC5 CHRAC1 TXLNG CREBRF TFAP2C GLTPD2 ZBTB5 CRIP3 RALB ANKS3 BCL2L1 SCN4A PIGY NKG7 EPG5 NOC3L GTF2A1L PDILT ATP8B1 SURF2 SAT2 OR52L1 STK40
OSGIN2 DDX47 SLC36A4 COLGALT2 TNKS

Low expression (206):
CLDN19, MNMIP1, AQR, PRELID2, TTR, SERPINB9, LPAR5, SULT1B1, GPR15, HS1BP3, ARID5A, FBXO6, C6orf15, COX7A1, RDH5, RAB3D, SLC66A1, SLC16A7, SPTB, KMO, CCDC121, DPEP1, XKR8, CA13, SPIC,
SHBG, OBP2B, CCDC182, CNOT8, ISLR, SLAMF9, TICAM1, MTHFS, NRTN, HABP2, CTDSP1, PLPPR1, TXNDC2, IL18, RETN, ADAM20, CRYZ, SPAM1, CDKN2AIP, SLURP1, SLC44A4, UGT2B7, CFAP96, SERPINA10, PSMD8,
FMO5, MMP28, INSRR, AQP7, ZBTB22, CPPED1, DSC3, B3GALT2, ATAD2, CCL2, TCP11L2, LY6G5C, FAM162B, ANTXRL, CIMAP1C, SCUBE3, DBX2, HOXC12, NADK, ACVR1C, SLC17A4, ANKDD1B, UGT2B10, LUM, MYL12B,
EHD2, CPA3, ZNF778, DDX6, CCNG1, OR4E2, MTR, TMEM221, HLF, FMN1, UCMA, NECAP2, UNC5C, TSPEAR, ISX, FAM110D, MKRN1, ZNF14, HTR5A, IGFN1, GLIPR2, ADAMTS15, SLC68A1, HOXD13, PIK3R1,
SNTA1, B3GNT2, TMEM42, COMMD1, ARTN, CTNND1, TP53RK, LIMA1, MAML3, HK3, PNP, SCNN1A, CNKSR1, TCEANC, CENPE, NR4A3, TICAM2, AXIN2, PTGES3L, MORN2, APOBEC3B, MTARC2, IRF5, QRICH1, HES5,
RAD54B, NLRP12, ISLR2, SPEF2, VASH1, CCDC122, C16orf95, WIPF1, PDE6A, LOXL4, KDM8, HIVEP2, FOXO1, B3GNT3, RSPO2, L3MBTL3, FBXO36, RELN, OR1D2, KRT79, RP1L1, HYAL3, EIF4EBP2, RILPL2, PLEKHF1,
RNFT1, GSC2, TRIB1, USP36, RYR1, INHBC, CYP3A7, SIM1, RMND5B, ANKRD2, CPED1, HDC, NINJ2, SEC63, KSR1, FBXO47, CCDC28B, VAMP7, ERCC8, PRDX6, NHLRC3, GPX6, CDH17, IFI44L, PLEC,
ACAP3, YAE1, CNOT4, STOML3, FGD2, GABRD, FRAS1, CINP, ECHDC2, PRRC1, SLC33A2, ZNF580, RNF169, HOXB3, EGFR, DEGS2, MSX1, GKN2, OR5AR1, C11orf65, PTPN4, GMEB2, SUSD6, MOCOS, ACVR2A,
XRCC1, ABHD17C, TNIK, NUFIP1, ZNF446, MRC2

Set: r1 part of basointermediate reticular formation
